spliceosome conformational change to release U4 (or U4atac) and U1 (or U11)
Gallus gallus, Gene Ontology annotations

Rearrangement of the pre-catalytic spliceosome containing U4 (or U4atac) and U1 (or U11) snRNPs to unpair U4 (or U4atac) from U6 (or U6atac) and release it from the spliceosomal complex along with U1 (or U11).

Identifier: GO:0000388
Parent terms: is a protein-RNA complex assembly; part of spliceosomal conformational changes to generate catalytic conformation
Aspect: biological process
Evidence codes: IEA electronic annotation

Genes annotated directly (1):
- SNRNP200 (small nuclear ribonucleoprotein U5 subunit 200): involved in, IEA
